# labellum

Organism: Drosophila melanogaster
Source: Alliance of Genome Resources curated wild-type expression

The broadened, cushion-like, most distal part of the proboscis. It consists of two regions; its lateral surface has a hemispherical, on which there are approximately 33-34 gustatory (chemosensory) and two mechanosensory bristles. The gustatory bristles are arranged into three ill-defined rows of 10-11 bristles: two medial and one located peripherally. The mechanosensory bristles are located in the most dorsolateral area of the labella surface and are shorter than the gustatory sensilla. The inner (medial) surface bears a series of open collecting channels, the pseudotrachea, that converge medially and conduct food to the tip of the labrum. Taste pegs are present in between the pseudotrachea, with 30-40 on each side.

Genes expressed here (46):
- alka (alkaliphile): (adult stage, in situ reporter) PMID:36941450; (adult stage, immunohistochemistry) PMID:36941450
- ATP7 (ATP7): (adult stage, in situ reporter) PMID:18321764
- CG17760 (uncharacterized protein): (adult stage, RT-PCR) PMID:20940344
- Cyp4d21 (Cytochrome P450 4d21): (adult stage, immunohistochemistry) PMID:18716335; (adult stage, in situ reporter) PMID:18716335
- Desat1 (Desaturase 1): (adult stage, in situ reporter) PMID:15705556
- Desi (Desiccate): (pharate adult stage P8, in situ reporter); (adult stage, RT-PCR)
- Eaat2 (Excitatory amino acid transporter 2): (adult stage, in situ reporter) PMID:21484805
- Eip93F (Ecdysone-induced protein 93F): (pupal stage P7, immunohistochemistry) PMID:22308414
- Galphaf (G protein alpha subunit f): (adult stage, RT-PCR) PMID:20940344
- Galphai (G protein alpha subunit i): (adult stage, RT-PCR) PMID:20940344
- Galphao (G protein alpha subunit o): (adult stage, RT-PCR) PMID:20940344
- Galphaq (G protein alpha subunit q): (adult stage, RT-PCR) PMID:20940344
- Galphas (G protein alpha subunit s): (adult stage, RT-PCR) PMID:20940344
- Gr22b (Gustatory receptor 22b): (adult stage, in situ reporter) PMID:15202999
- Gr22e (Gustatory receptor 22e): (adult stage, in situ reporter) PMID:15202999; (adult stage, in situ reporter) PMID:15210117
- Gr22f (Gustatory receptor 22f): (adult stage, in situ reporter) PMID:15202999; (adult stage, in situ reporter) PMID:11257221
- Gr28b (Gustatory receptor 28b): (adult stage, in situ reporter) PMID:15210117; (adult stage, in situ reporter) PMID:11257221; 2 more
- Gr32a (Gustatory receptor 32a): (adult stage, in situ reporter) PMID:11257221; (adult stage, in situ reporter) PMID:15202999; 1 more
- Gr33a (Gustatory receptor 33a): (adult stage, RNA in situ) PMID:11257221
- Gr43a (Gustatory receptor 43a): (adult stage, in situ reporter) PMID:23178127
- Gr47a (Gustatory receptor 47a): (adult stage, in situ reporter) PMID:11257221; (adult stage, RNA in situ) PMID:11257221
- Gr57a (Gustatory receptor 57a): (adult stage, in situ reporter) PMID:28535667
- Gr59a (Gustatory receptor 59a): (adult stage, in situ reporter) PMID:15210117
- Gr59b (Gustatory receptor 59b): (adult stage, in situ reporter) PMID:15210117; (adult stage, in situ reporter) PMID:15202999
- Gr5a (Gustatory receptor 5a): (adult stage, in situ reporter) PMID:15202999; (adult stage, in situ reporter) PMID:23766326; 1 more
- Gr66a (Gustatory receptor 66a): (third instar larval stage, in situ reporter) PMID:21350862; (adult stage, RNA in situ) PMID:11257221; 7 more
- Gr93d (Gustatory receptor 93d): (adult stage, in situ reporter) PMID:28535667
- Gr98b (Gustatory receptor 98b): (adult stage, RNA in situ) PMID:11257221
- Gyc89Da (Guanylyl cyclase at 89Da): (adult stage, in situ reporter) PMID:21350862
- Gyc89Db (Guanylyl cyclase at 89Db): (adult stage, in situ reporter) PMID:21350862
- Ir25a (Ionotropic receptor 25a): (adult stage, immunohistochemistry) PMID:20808886
- Ir62a (Ionotropic receptor 62a): (adult stage, RT-PCR) PMID:29276056
- Ir76b (Ionotropic receptor 76b): (adult stage, in situ reporter) PMID:27145030; (adult stage, in situ reporter) PMID:23766326; 2 more
- Ir7a (Ionotropic receptor 7a): (adult stage, in situ reporter) PMID:20808886
- mtt (mangetout): (adult stage, RT-PCR) PMID:19564899; (adult stage, RNA in situ) PMID:19564899
- NaCP60E (Na channel protein 60E): (adult stage, immunohistochemistry) PMID:12488978
- nan (nanchung): (adult stage, in situ reporter) PMID:19874792
- Obp19b (Odorant-binding protein 19b): (adult stage, RT-PCR) PMID:23972598
- Obp19d (Odorant-binding protein 19d): (adult stage, in situ reporter) PMID:11456419; (adult stage, immunohistochemistry) PMID:11456419
- Obp49a (Odorant-binding protein 49a): (adult stage, RT-PCR) PMID:23972598; (adult stage, in situ reporter) PMID:23972598
- Obp56g (Odorant-binding protein 56g): (adult stage, RT-PCR) PMID:23972598
- Obp57c (Odorant-binding protein 57c): (adult stage, RT-PCR) PMID:23972598
- Oct-TyrR (Octopamine-Tyramine receptor): (adult stage, in situ reporter) PMID:25743690
- ppk11 (pickpocket 11): (adult stage, in situ reporter)
- ppk23 (pickpocket 23): (adult stage, in situ reporter) PMID:26083710
- Tusp (tusp): (adult stage, in situ reporter) PMID:27888110

Further genes annotated to more specific terms (48):
anox, ChAT, dpr1, fuss, Gr22c, Gr22d, Gr28a, Gr2a, Gr36a, Gr36b, Gr36c, Gr39a, Gr39b, Gr58b, Gr59c, Gr59d, Gr61a, Gr64b, Gr64c, Gr64e, Gr64f, Gr89a, Gr8a, Gr92a, Gr93a,
Gr93b, Gr98c, Gr98d, Ir11a, Ir47a, Ir56a, Ir56b, Ir56d, Ir60c, Ir60d, Ir7c, Ir94b, Ir94e, Lk, Mvl, nompC, Obp56e, Obp83cd, ppk28, ppk29, pros, TrpA1, trpl

Identifier: FBbt:00004531
Synonyms: labella; labial palpus; labium
Parent terms: is a integumentary specialization; is a ventral ectoderm derivative; part of adult labial segment; part of distiproboscis
Child terms with annotated genes: adult labellum sensillum (71); pseudotrachea (2); labellar cap (46)
